# pharyngeal morphology variant

Organism: Caenorhabditis elegans
Source: WormBase phenotype annotations

Variations in the form or composition of the mouthparts at the anterior end of the digestive tract which contain a series of radial muscles, related neurons and epithelial cells, and several gland cells which may aid in digestion compared to control (Wormatlas).

Genes whose perturbation gives this phenotype (34):
- abu-14 (Activated in Blocked Unfolded protein response): (allele) WBPaper00045960
- apy-1 (Apyrase apy-1): (RNAi) WBPaper00031456
- C08F8.10 (ncRNA): (allele) WBPaper00039839
- cut-3 (Cuticlin-3): (RNAi) WBPaper00025242
- dss-1 (putative 26S proteasome complex subunit dss-1): (allele) WBPaper00031869
- efl-1 (E2F/DP family winged-helix DNA-binding domain-containing protein): (RNAi) WBPaper00024215
- emb-9 (Collagen alpha-1(IV) chain): (RNAi) WBPaper00057139
- eya-1 (Protein phosphatase eya-1): (allele) WBPaper00026796
- hda-1 (Histone deacetylase 1): (RNAi) WBPaper00024215
- homt-1 (Alpha N-terminal protein methyltransferase 1): (RNAi) WBPaper00004615
- ire-1 (Serine/threonine-protein kinase;non-specific serine/threonine protein kinase): (RNAi) WBPaper00005044
- let-418 (Protein let-418): (RNAi) WBPaper00024215
- let-653 (Protein let-653): (allele) WB:WBVar00242265
- lin-35 (Retinoblastoma-like protein homolog lin-35): (RNAi) WBPaper00024215
- lin-36 (Protein lin-36): (RNAi) WBPaper00024215
- lin-37 (uncharacterized protein): (RNAi) WBPaper00024215
- lin-53 (putative histone-binding protein lin-53): (RNAi) WBPaper00024215
- nhr-67 (Nuclear hormone receptor family member nhr-67): (allele) WBPaper00039839
- nid-1 (Nidogen): (allele) WBPaper00032026
- nmgp-1 (Neuronal Membrane GlycoProtein): (allele) WBPaper00062210
- pdi-6 (Protein disulfide-isomerase A6 homolog): (allele) WBPaper00044826
- pek-1 (Eukaryotic translation initiation factor 2-alpha kinase pek-1): (RNAi) WBPaper00005044
- pha-1 (F-box domain-containing protein;FTH domain-containing protein): (RNAi) WBPaper00024215
- pha-3: (allele) WB:WBVar00000045
- sma-1 (Spectrin beta chain): (allele) WBPaper00040002
- sma-2 (Dwarfin sma-2;MH2 domain-containing protein): (allele) WBPaper00040002
- sma-3 (Dwarfin sma-3): (allele) WBPaper00040002
- sptf-3 (Specificity protein transcription factor 3): (RNAi) WBPaper00043906
- tam-1 (RING-type domain-containing protein): (RNAi) WBPaper00029058
- tbx-2 (T-box protein 2): (allele) WBPaper00044033
- tni-1 (Troponin I 1): (RNAi) WBPaper00025009
- tni-3 (Troponin I 3): (RNAi) WBPaper00025009
- ubc-18 (Ubiquitin-conjugating enzyme E2 ubc-18): (RNAi) WBPaper00024215
- unc-27 (Troponin I 2): (RNAi) WBPaper00025009

Further genes annotated to more specific terms (10):
ascc-1, ceh-51, cut-1, cwn-2, emb-4, mig-17, pha-2, phm-2, sptl-1, tbx-35

Identifier: WBPhenotype:0000709
Parent terms: is a alimentary system morphology variant; is a organ phenotype
Child terms with annotated genes: isthmus morphology defective (5); corpus morphology defective (1); metacorpus morphology defective (2); terminal bulb morphology variant (5); dauer pharynx morphology variant (1); pharynx length variant (1)
